stomodeum
Drosophila melanogaster, Alliance of Genome Resources curated wild-type expression

The anterior part of the embryonic digestive system deriving from the stomodeal invagination of the ectoderm.

Identifier: FBbt:00000439
Parent terms: is a multicellular structure; part of presumptive embryonic/larval digestive system; part of dorsal closure embryo
Child terms with annotated genes: esophagus primordium (15); frontal ganglion primordium (1); hypocerebral/paraesophageal ganglion primordium (1); proventriculus inner layer primordium (1)

Genes expressed here (49):
- fus (fusilli): (embryonic stage 9, RNA in situ) PMID:11133153
- vri (vrille): (embryonic stage 13, RNA in situ) PMID:9258679; (embryonic stage 14, RNA in situ) PMID:9258679; 2 more
- Hr39 (Hormone receptor-like in 39): (embryonic stage 13, transcript expression) PMID:8479913
- hry (hairy): (embryonic stage 10, immunohistochemistry) PMID:2612375
- croc (crocodile): (embryonic stage 9, RNA in situ) PMID:19196336; (embryonic stage 11, immunohistochemistry) PMID:7489720; 1 more
- sqh (spaghetti squash): (embryonic stage 10, immunohistochemistry) PMID:20920606
- ms(3)98B: (embryonic stage, in situ reporter)
- Msr-110 (Msr-110): (embryonic stage 11, RNA in situ) PMID:8562421
- Ser (Serrate): (embryonic stage, immunohistochemistry) PMID:1840519; (embryonic stage, RNA in situ) PMID:1840519
- wg (wingless): (embryonic stage, transcript expression) PMID:16453776
- Manf (Mesencephalic astrocyte-derived neurotrophic factor): (embryonic stage 12, immunohistochemistry) PMID:19164766; (embryonic stage 12, RNA in situ) PMID:19164766
- crb (crumbs): (early extended germ band stage, protein expression) PMID:2344615; (embryonic stage 10, protein expression) PMID:2344615; 3 more
- l(1)sc (lethal of scute): (embryonic stage, RNA in situ) PMID:16453781
- trn (tartan): (embryonic stage 15, northern) PMID:8253267; (embryonic stage 16, northern) PMID:8253267
- pb (proboscipedia): (embryonic stage 11, immunohistochemistry) PMID:2850265
- sc (scute): (embryonic stage, transcript expression) PMID:16453781
- ths (thisbe): (embryonic stage 14, RNA in situ) PMID:15075295; (embryonic stage 13, RNA in situ) PMID:15075295
- Fkbp12 (FK506-binding protein 12kD): (embryonic stage 9, immunohistochemistry) PMID:30637096
- SrpRalpha (Signal recognition particle receptor alpha): (embryonic stage 11, immunohistochemistry) PMID:8360279; (embryonic stage 12, immunohistochemistry) PMID:8360279
- 18w (18 wheeler): (embryonic stage, in situ reporter)
- Dys (Dystrophin): (embryonic stage 16, RNA in situ) PMID:15161095
- Ten-m (Tenascin major): (embryonic stage 11, immunohistochemistry) PMID:8070401
- fkh (fork head): (embryonic stage 11, immunohistochemistry) PMID:21698206; (embryonic stage 9, protein expression) PMID:2566386; 1 more
- Dg (Dystroglycan): (embryonic stage, RNA in situ) PMID:18820475; (embryonic stage, RNA in situ) PMID:15161095
- lilli (lilliputian): (embryonic stage, in situ reporter)
- Egfr (Epidermal growth factor receptor): (embryonic stage 14, RNA in situ) PMID:1674921; (embryonic stage 12, RNA in situ) PMID:1674921; 2 more
- dve (defective proventriculus): (embryonic stage 10, immunohistochemistry) PMID:9732270
- Shark (SH2 ankyrin repeat kinase): (embryonic stage 8, immunohistochemistry) PMID:7892198; (embryonic stage 9, immunohistochemistry) PMID:7892198
- arm (armadillo): (embryonic stage 9, immunohistochemistry) PMID:2225066
- Rnp4F (RNA-binding protein 4F): (embryonic stage 10, RNA in situ) PMID:8983176
- Syb (Synaptobrevin): (extended germ band stage, RNA in situ) PMID:8406010; (embryonic stage 13, RNA in situ) PMID:8406010
- bab1 (bric a brac 1): (embryonic stage 16, in situ reporter) PMID:2827169; (dorsal closure stage, in situ reporter) PMID:2827169; 8 more
- pyr (pyramus): (embryonic stage 14, RNA in situ) PMID:15075295; (embryonic stage 13, RNA in situ) PMID:15075295
- Orct (Organic cation transporter): (embryonic stage, in situ reporter)
- cnc (cap-n-collar): (embryonic stage 9, RNA in situ) PMID:19196336
- ac (achaete): (embryonic stage, RNA in situ) PMID:16453781
- vn (vein): (embryonic stage, RNA in situ) PMID:8824589
- CrebA (Cyclic-AMP response element binding protein A): (embryonic stage 16, in situ reporter) PMID:9178009; (embryonic stage 15, in situ reporter) PMID:9178009
- lin (lines): (embryonic stage, RNA in situ) PMID:10837029
- odd (odd skipped): (embryonic stage 15, immunohistochemistry) PMID:10960790; (embryonic stage 12, immunohistochemistry) PMID:10960790; 4 more
- emc (extra macrochaetae): (embryonic stage 10, RNA in situ) PMID:7956831
- sim (single-minded): (embryonic stage 10, in situ reporter) PMID:17241775; (embryonic stage 11, in situ reporter) PMID:17241775; 4 more
- kis (kismet): (embryonic stage, in situ reporter)
- ap (apterous): (embryonic stage, transcript expression) PMID:1349545
- ttk (tramtrack): (extended germ band stage, RNA in situ) PMID:1372245
- bowl (brother of odd with entrails limited): (embryonic stage 11, northern) PMID:8670819
- Gsc (Goosecoid): (embryonic stage 13, in situ reporter) PMID:8670808; (embryonic stage 17, RNA in situ) PMID:8670808; 14 more
- noc (no ocelli): (embryonic stage 12, northern) PMID:8289824; (embryonic stage 10, northern) PMID:8289824; 4 more
- Optix (optix): (embryonic stage 12, RNA in situ) PMID:9724757

Further genes annotated to more specific terms (17):
ab, bab2, CG16959, CG17544, dmrt99B, dysf, GlcAT-I, GstD1, kni, knrl, lqfR, mav, mey, nyo, Poxm, Sarm, Syp
